Organism: Homo sapiens
Source: ChEA3 tissue library, endocrine glands
Content: genes co-expressed with the factor in samples of this tissue

Co-expressed genes (300):
RP11-456N14.6, FAM90A26, OR10A6, OR5E1P, RNF186, NOS2P4, LINC02572, FAM25EP, RP11-382F24.1, REP15, TSLP, KRTAP5-2, CADM3, MCHR2, AL450992.6, AKAP4, ADAM5, CDC42EP3, ATXN3L, RP11-403P17.5, ADAM12, RP11-266K4.1, ZCCHC18, RP11-746M1.2, ATP8A2P1,
RP11-506K19.1, RP11-672F9.1, MBL3P, RPSAP65, ERLEC1P1, PARP4P3, ULK4P1, MAL2, RBMY1A1, OR6E1P, ZNF705A, ALX3, RP11-903H12.5, OR7E101P, RP11-408E5.4, RP11-402G3.3, LY6L, CH17-472G23.1, RP11-104H15.12, RP11-368M16.7, CCDC179, AC098826.5, RP11-369J21.13, RP11-645C24.4, XXBAC-BPG181B23.6,
TSSK1B, MT1XP1, OR5AK2, RP11-23J9.6, RP11-131M6.1, RP5-937E21.8, CYP4A26P, SMCP, DEFB109D, PPP1R2P2, RP11-96L14.8, RP11-343C2.7, TTC4P1, GREP1, RP11-322E11.6, DEFB109A, ANKRD62P1, GUCY2C, OR6M3P, IGHE, RP11-478C6.4, RP11-73B2.6, CTD-2547E10.6, TAS2R1, PPP1R2B,
IFITM4P, RP5-905H7.10, RPL23AP1, GS1-259H13.13, ADAM7, GS1-600G8.4, CXorf51B, FAM236A, TRGV2, RP1-172N19.1, RP11-322N21.2, UGT2B17, NBPF5P, RP11-794P6.2, RP11-495P10.10, SLC25A24P1, RP11-249L12.1, DDN, IL21, AC090958.5, ANG, SPEM1, DEFB109B, MRPS36P5, XX-FW81066F1.2,
AC096579.13, C1QTNF9B, TUBA3C, RPS21P4, ACOT6, RP11-84A14.6, PPP1R2, CYP4F25P, RNY4P13, RP3-465N24.5, RP11-382B18.5, ZBTB45P1, ENPP7P3, RPSAP41, RNASE11, PRB3, CALML3, TP53TG3, C16orf82, BP-2171C21.2, RP11-303G3.6, HSFY2, CLDN34, BMS1P21, TRBV27,
OR10G2, SAA2-SAA4, RP11-402G3.5, CAPN3, H3-4, MIPEPP3, MRPL35P3, CTD-2313N18.7, OFD1P6Y, AC010547.9, PPP1R2P1, CTD-2285G11.1, ENPP7P4, BMS1P3, CTD-2666L21.1, RNF2P1, RP11-262H14.11, TDH, MT1DP, RP11-403I13.4, VXN, DNAJB8, OR10R2, RNASE4, SPINK7,
LA16C-306E5.2, RP11-204M4.2, XXBAC-BPG32J3.20, CATSPERZ, CLEC12B, RP11-236F9.2, AC213203.1, RP11-157L3.6, TMEM202, KLRA1P, PGBD4P3, OR2C3, PFN1P6, MICE, CD99P1, FAM90A2P, RP11-213G2.1, RP11-119D9.4, RP11-123K3.4, HCG27, COCH, AP005242.1, TEX12, ZBTB32, TRGV3,
RP11-55J15.2, OR10R3P, ZNF705EP, LBX1, RP11-613H2.1, CDR1, RP11-403F21.4, TEX21P, MMP12, PTCHD3P1, GPN1, DCAF8L2, IQCF4P, LILRA3, RP11-141C7.5, OSTN, SMURF2P1, FSIP1, CDIPTOSP, RP11-146B14.1, MBL1P, RP11-451G4.2, FRG2KP, KIAA0040, IFNG,
RP11-702H23.2, PRM2, SCAMP1, CCPG1, ANTXRL, ENPP7P1, LDC1P, NBPF4, DEFB131A, AC005779.2, SYNM, TPM1, OR5AH1P, SLC25A51P1, RP11-513O17.1, FSHR, RP11-141C7.2, RP11-206L10.8, RP11-551L14.8, PLGLB2, L1CAM, RP11-113D6.10, AC003958.1, KRT41P, TRPC5OS,
ANTXRLP1, GARIN4, CST13P, RP11-392E22.5, CTD-2134P3.2, PRSS51, RP11-407P15.1, RP11-96A1.4, RP11-508N22.9, RP11-23J9.7, THBS3, MAFA, TUBA3D, RP11-77K12.5, MGAM2, IQCF5, RP11-605P22.1, CTD-2302A16.2, CXorf49, CXorf49B, TRAJ54, SEC22B, MT1X, RP11-50E11.2, STRIP1,
PDZK1P1, CFAP99, DES, RP11-611O2.3, BOD1L2, RP11-27I1.4, PFN1P10, INHCAP, FXYD6-FXYD2, RP11-193F5.4, AC007272.3, IDI2, MYOD1, RP11-100G15.10, AC007875.2, AC092835.2, LMAN1L, PRM1, ACSM5P1, OR6F1, AC009120.3, RP11-553K23.2, MED28P7, PLA2G15, BMS1P7,
PRIM2, PFN1P3, ULK4P2, RIOX1, TRGV4, CMTM2, CCDC185, OR5BA1P, PFN1P4, UCHL3, TSSK2, AC023908.1, RP11-453E17.3, RNASE2, AC027682.1, C5orf67, GRIP2, AC131097.4, FGF11, DDIT4L, GLUD1P6, ATE1OSP, ALG1L2, KRT18P34, AC093724.2

Transcription factor: ZNF705G (zinc finger protein 705G)
